Organism: Homo sapiens
Source: miEAA, NPInter mature

microRNAs (1):
hsa-miR-124-3p

microRNA set: hsa circ 0001162
